Transcription factor: BSX (brain specific homeobox)
Species: Homo sapiens
Database: ChEA3 tissue library, adipose
Content: genes co-expressed with the factor in samples of this tissue

Co-expressed genes (300):
TRIM51G OR2T10 RP5-905H7.7 OR4D9 RP11-366M4.18 AC018880.1 TEX47 RP11-315O8.1 RP11-497J7.1 RP11-583F24.4 AC124944.4 RP11-80F22.16 AP000705.6 RP5-905H7.6 RP5-1046G13.2 OR1A2 MGAT2P1 RP11-1137G4.5 OR8G2P OR4A16 OR8L1P OR8D2 KRTAP6-3 RP11-1360M22.10 OR8J3
RP11-285M22.2 FAM27E4 SLC20A1P2 AC002523.1 MAGEB1 OR4R2P OR8B8 TAAR4P NANOGP10 RP11-19H6.1 RP11-219H23.2 AC005040.3 OR1P1 RP11-313I2.5 RP4-801G22.2 RP1-62D2.4 KRTAP15-1 IGKV3OR22-2 RP11-294C11.7 RPL30P10 VENTXP2 UBTFL2 OR2AP1 GS1-383H3.6 ABHD17AP8
OR5AC1 AC092601.1 MRPL50P1 HMGB1P32 KB-1562D12.2 BCAS2P3 CLUHP11 PRAMEF30P CTB-60E11.11 RP11-25D10.1 OR51V1 HMGN1P19 OR5M12P PRAMEF27 CYP4F27P OR4A10P RP11-747I9.1 RP4-801G22.3 RARRES2P7 CYLC1 FGFR3P5 OR6C4 OR2M7 RP1-142F18.2 DEFB108D
RP11-627D16.2 OR10G9 IGKV2-14 OR4K13 CST13P RP11-355I22.8 IGHVII-51-2 ARAFP1 SIGLEC21P OR8A2P RP11-72M10.7 TP53TG3GP AP000889.2 ECEL1P1 RP11-344N17.11 APOOP3 RP11-654F3.1 GAPDHP26 PAXBP1P1 CTA-369K23.1 LL22NC03-22A12.9 RP11-748H22.2 GPR32P1 RP11-504E21.1 PHB1P17
RP3-393B19.1 UGT2B10 ZNF877P RP11-822E23.5 RPS6P12 RPS14P7 RP11-434D2.8 VN1R32P SIGLEC29P TSPY25P RP11-113D6.3 PLCE1P1 RP1-20I3.3 ISCUP1 RP11-72M10.5 RPL31P53 KRT125P FAM166AP6 OR3A4P RP11-795A2.3 DRAXINP1 RP11-393N21.1 RP11-173M1.3 IGKV3D-34 RP11-392L5.2
OR4K11P RP11-74D3.2 SIGLEC27P SERPINA13P OR52M1 DDX43P2 RP11-453D21.1 AC006548.26 RP11-174C7.3 RP11-107C10.1 OR4A6P RP11-440L16.1 AC004062.2 AGGF1P4 WI2-88277B6.1 RP4-555N2.4 RP5-998G20.1 RP11-119F7.6 CYCSP17 RPL7L1P4 RP11-77B22.1 OR4C7P RP11-30P21.2 RP11-483E23.9 RARRES2P8
RP11-12D5.2 RPS6P23 RP11-846F4.11 IQCF6 CTC-360J11.7 AP000949.1 SRSF1P1 OR10G6 NMD3P2 RP11-163O19.11 CTD-2396E7.7 TRIM77 TRIM60P16 SLC66A2P1 MEP1AP4 CCNT2P1 RP11-380D15.2 RP11-158C21.2 RP11-759A9.2 RP11-509P12.1 DUX4L45 PRR20A PRR20B PRR20D PRR20E
UGT2B26P RP11-21I4.2 OR5BL1P RP11-303G3.10 OR2Y1 BSNDP4 RP11-226P1.1 OR10U1P GUSBP12 RP11-1082I11.2 OR6C65 UBE2V1P7 GCSHP2 OR52Z1 FDPSP6 OR5M4P IGLV10-67 AC092170.1 BX682235.1 PIGPP2 OR1E3 RP11-260A9.1 PHKBP1 RP11-15D14.1 AC092570.4
OR2BH1P OR5M14P ELL2P4 LEUTX MTND4LP3 U66059.29 RP11-444K7.8 GM2AP1 OR11Q1P FRG2MP ELK1P1 OR5H4P RP11-313I2.8 RPL34P3 LL22NC03-23C6.12 RAB11AP2 TMEM207 CH17-60O17.6 RP5-1128N12.2 CH507-254M2.6 RP11-433A19.2 LRRC52 NXPE2P1 RP11-227H4.1 AC136352.1
AC004866.3 MAGEA9 FAM231C RP11-17M15.4 IGHV3OR16-16 RP11-170L9.1 RP11-692C24.3 CTB-83J4.3 OR5W2 RP11-325K19.3 RP11-480G7.3 CDRT15P5 OR2H4P CCNB1IP1P2 RP11-561G1.3 AP001342.1 KRTAP9-7 RP1-209B9.2 HMGB3P19 RP11-30H9.1 RP11-702L6.1 KRTAP22-1 POU5F1P2 RPS17P17 RP11-775E10.1
OR11H5P MTND5P40 RP11-56P9.4 RP11-635O16.1 LA16C-349E11.1 OR6C70 RP11-326A19.2 CDY18P OR10J9P IFNNP RPL7AP13 OR2AS1P FXYD6P2 RP11-629P16.1 TRAV32 RP11-272M24.2 RP11-494I9.1 RP11-156J23.1 AC016908.1 RP11-476J6.1 RP4-657M3.2 AE000660.21 AC134915.1 OR9G1 CTB-60E11.12
RP11-420H19.2 RP11-125O5.2 RP11-391J13.1 RP3-455E7.1 RP11-438F14.10 RP11-169K19.1 MTHFD2P2 AC079150.2 SNRPEP8 DUX4L31 OR4A43P RP5-945F2.1 C1QL1P1 OR8J2 RP11-656A10.1 RP11-380N8.6 ZNF646P1 HMGN1P33 MYCLP1 RP11-760D2.9 OR9M1P RP11-62C3.10 MTND3P21 OR7E10P RP11-554D14.1
